Gene set: T3M-4
Species: Homo sapiens
Database: Enrichr library DepMap CRISPR GeneDependency CellLines 2023
Set type: genes whose CRISPR knockout reduces the fitness of a cancer cell line
Resource: https://depmap.org/

Genes (256):
RABL2A PIK3R4 MED19 ZNF587 RBSN LSM14A POT1 CYFIP1 VPS45 LRRC37A2 ADAT3 RICTOR DNAJC2 MYL9 RELA DHRS7B NIPAL2 NSMCE2 SUZ12 HAPSTR1 UFC1 TRIM9 RAX2 APC GLO1
CAND1 OR4X1 ARHGEF7 NASP NDUFA9 DROSHA DICER1 ZC3H3 ARID1A ARHGAP11A VPS54 AMBRA1 DCTN1 DPY30 CCDC12 STX4 HNRNPA1L2 PC TP63 CSH2 MT2A ACKR5 NACA2 PRB2 PTMS
AIFM1 POLR2M COXFA4 SNRNP48 PABIR1 PLEKHM1 SULT1A1 NAA40 BMPR1A PARN USP19 NAA30 RCOR2 TBC1D28 DEPDC1 ENO1 COASY SLC7A5 EPC2 VEZT ZFP36L2 EIF3K ARHGAP27 ITGB1 MRPS33
CNOT9 CMIP SPAG5 FBXO11 ARHGAP9 ZNF658 TOMM6 KMT2B XRCC2 WAPL ASPM EPC1 VPS16 BET1 MED24 TTC7A NFRKB KRTAP10-9 SRSF9 IDH3A PTTG1 PMVK SLIRP ASPSCR1 HSF1
DET1 ZNF638 ATG14 SAP130 MARCHF9 MAP1LC3B ARTN EHMT2 ZFX SH3BP5L MEAF6 TWF1 VMA21 HJV LST1 C18ORF21 CCNC CA5A KLF5 CERS2 ELOVL1 MZT2A RASA4 CNOT2 RRAGA
PRPF39 FAM50A DOLPP1 OR10A4 SETX TIPARP FBLIM1 DNAJB6 PFDN4 NXT1 OR5L2 GET1 ZNF593 UBR5 HNRNPA1 ELOF1 EIF2AK4 H3C4 CEP55 TSC22D2 GMNN PAN2 AKTIP SETD2 ATP5MC2
OR4C46 AGAP2 SLC25A5 WDR26 KEAP1 EEFSEC TBC1D10C ZNF705B EDC4 RTRAF ZFC3H1 EIF3L PIK3CA MOG SINHCAF CIMAP3 MARK2 NISCH DNAJA1 SLC4A7 PDCD5 MYBL2 ARRB1 TACC3 BSCL2
BCAR1 SLC39A10 FARS2 MUC17 PCNX3 PRKACG FOSL1 SDHAF2 CBX1 NDUFB4 RAPGEFL1 TBC1D22B DPH1 KCNJ9 UBE2H EFR3A IMPDH2 ARMC10 LRRC37A3 ARPP19 TMED5 IP6K3 HADHA ACSL3 CTC1
TBL1XR1 TEF TIPRL EXT1 TMEM101 H4C3 TOX4 SFTA2 RAB6A ZBTB7A ERBB2 BRD2 JOSD1 ZC3H13 TSC1 JUNB METTL15 TEKT2 SOCS5 LLGL2 TNNT2 MXRA7 ABHD17A TPRKB RRAGC
CEP131 KRAS ITGA7 CXXC1 CKS2 EEF1AKMT3 RNF40 RGP1 ZNF106 HOXC6 REV3L WDR59 KMT2D NAA38 PRCC ZRANB2 COG2 SEPSECS PTBP1 ISCA1 RCC1L USE1 ENSA CHD8 SHLD2
NDE1 FIS1 TLN1 TSEN34 STRIP1 UBA6
